# ALX1 (ALX homeobox 1)

Organism: Homo sapiens
Source: ChEA3 tissue library, cervix
Content: genes co-expressed with the factor in samples of this tissue

Co-expressed genes (300):
NTS KIAA0319 EGLN3 DEPDC7 HLA-U SYDE1 CA9 HCG4B COL4A6 CCDC110 FOXF2 TMEM221 APEX2 FOLR1 PLP2 AL109927.1 FOXC1 RHOT1P1 SRMS ENO2 ODAM AC005943.2 PTPRR BANF1P2 ALDOA
CCDC187 TMEM164 ITGA5 PPP1R3G KRT10 SERPINF2 EPS8L3 ZNF395 TSPAN8 EVPLL OSBP2 NOL3 RP11-298A10.2 FAHD2P1 HK2 PRKAR1B FTH1P15 TBC1D3C RPS2P5 RP11-599J14.2 RPS28P7 HHLA1 UBASH3A IZUMO4 GAPDH
AC018641.7 GRB10 MUC13 C13orf42 PSMD4P1 RCOR2 RP11-415I12.2 UROC1 SBK3 AC004057.1 PAQR5 NXPE2 SLC6A8 TMEM45B WFDC10B CD55 IRGC LUZP6 SLC38A5 RHPN2 CCN5 FA2H MEGF6 RP11-277P12.6 RASGEF1C
TMPRSS3 KLK1 RP11-572P18.1 GARIN5A CIDEB GPRC5A RP11-565P22.6 NDRG1 SLPI MMP23B PGK1 TMEM47 NUS1P1 CFB C1orf226 PKM PHKA1 LDHA ELK1 NBPF4 CDCA7L AGPAT2 AC006449.1 AC006449.2 AC234582.1
PRSS41 PDE2A SNX25P1 IL22RA1 FTH1 XK RAC1 FZD10 SMS ARAF GNMT CREB3L3 PTPRH BORCS8-MEF2B CPNE9 RPS4X PRSS36 PLIN3 SLC27A3 AC002398.9 PSCA NDST4 SLC9A2 OPTC MT4
TRIM29 UBQLN4 KLRK1 GAGE12F GAGE12G NTSR2 HSFX1 SMOX GPX1P1 ANKRD30A F8A1 LOXL2 RP11-242D8.3 PTK6 CARD6 C8orf58 GABRR2 SLC44A3-AS1 CTD-2318O12.1 RP11-432M8.8 CACNG6 XXBAC-BPG170G13.31 MYO1G MRGPRD ACE2
CTC-756D1.1 RTRAF AC005154.8 CALB1 HOXC10 TFR2 ALOX15B SAMD1 TEX36 GAGE2E RP11-229P13.27 IL33R CLU RHAG ABCG1 WIZ C11orf24 SLC6A7 KDM3A ABHD17C RP11-545J16.1 RP11-396M11.1 TFE3 FXYD4 FNDC11
RP11-242D8.2 SNX33 SLC6A10P C10orf90 ZFPL1 EFL1 CGA RPS2 CLIC5 NID2 HK2P1 RNF208 AL135787.1 PANX2 PRSS21 RPS4XP3 MISP CTD-2545M3.6 RPS3 UXT IGLJCOR18 PIGT S100A16 GAGE12B MXI1
RP11-989E6.13 MUC1 PGLS PATL1 RPLP0 APOC3 BMP6 FGF17 RP4-800G7.1 PLEKHA6 LMO7 RHOF ZNF672 KRT16P1 AKAP12 IGFBP3 SEZ6L2 SSTR1 RPL23AP42 KCNH5 TPBG SPINDOC IER3 CDK5R2 PIM1
INO80B-WBP1 DHRS7C AK4P1 RP11-66N11.6 RP11-3B12.4 ANKRD34A KRT8P26 CTD-2012J19.2 S1PR4 CP PPP1R11 CA5BP1 HLA-K HSPD1P16 FHL3 SH3KBP1 LDLRAD3 RPL4 RP13-254B10.1 GRK5 KB-1027C11.4 IRAK1 PPFIA4 ZIC3 MB
GCLC LINC01556 SLC39A6 ASF1B UBE2FP1 VWA5A RP11-212D19.4 EEFSEC PAGE2B PLA2G12AP1 SAMD10 WIPI2 C1QL1 FARSA PPP6R1 AC234582.2 ANGPTL4 CDA DNAJA4 C11orf86 LY6K TNNT1 TMED10P2 ADM STXBP2
EEF1G SCNN1D SCAMP2 ALDOC FAM90A25P OR8D1 CCDC86 RP11-551L14.7 SERPINB6 RP5-1087E8.2 TM4SF1 SMG7 MEN1 RP11-22B23.2 ABTB1 RPL12 FTH1P20 TRIM15 HPS3 PRR14 RPL7A RP11-84C10.1 RELA LRRK1 RPL22P19
